Organism: Homo sapiens
Source: DisGeNET, curated associations
Class: Disease or Syndrome

Associated genes (7):
- ATP1A1 (ATPase Na+/K+ transporting subunit alpha 1): score 0.30; CTD; 1 papers
- GSTP1 (glutathione S-transferase pi 1): score 0.30; CTD; 1 papers
- GSTZ1 (glutathione S-transferase zeta 1): score 0.30; CTD; 1 papers
- NOS3 (nitric oxide synthase 3): score 0.30; CTD; 1 papers
- ESPN (espin): score 0.30; CTD; 1 papers
- SRRM4 (serine/arginine repetitive matrix 4): score 0.30; CTD; 1 papers
- OC90 (otoconin 90): score 0.30; CTD; 1 papers

Disease: Vestibular Diseases
UMLS: C0042594
